# endocytosis (GO:0006897)

Organism: Caenorhabditis elegans
Source: WormEnrichr library GO Biological Process GeneRIF Predicted zscore
Set type: genes predicted for the term from their co-expression with genes already linked to it

Genes (200):
aat-5 abts-3 ace-2 acs-17 acy-3 aex-3 atgp-1 attf-4 B0198.3 bam-2 bar-1 bug-1 C14A4.12 C24A8.6 C26D10.6 C29H12.6 C34F6.10 camt-1 ccch-1 cdh-1 cdk-14 ceh-18 cest-26 cfi-1 clip-1
cpna-1 cpna-5 cst-2 daf-3 daf-5 deb-1 dep-1 dgk-1 dlk-1 dmd-6 dnbp-1 dyc-1 dyn-1 egl-10 egl-15 egl-19 egl-30 egl-44 egl-8 ephx-1 eps-8 exc-5 exc-7 F14B8.5 F21D12.3
F26F12.3 F28C1.3 F28E10.1 F32B5.7 F43B10.1 F46G10.2 fdgt-1 fln-2 fmil-1 frm-3 frm-7 gbb-1 gei-1 gfrl-1 gid-2 gpb-1 gpcp-1 H10E21.5 H11E01.3 hda-4 hif-1 hlb-1 hlh-30 ifo-1 inx-1
jac-1 jph-1 K03A11.5 K05F1.6 K09F5.6 kcc-2 kin-2 kin-29 klc-2 klp-4 ldb-1 lec-3 lev-10 lgc-39 lim-9 lin-14 lin-17 lin-18 lin-2 lin-59 lrch-1 lron-3 madd-2 mbl-1 mfsc-1
mgl-2 mig-39 miz-1 mlk-1 mpz-1 mrp-1 myrf-2 ncr-1 ncs-2 ncx-2 ndrr-2 nep-11 nep-2 nep-21 nhr-1 nhr-14 nhr-3 nhr-45 nhx-4 nlg-1 nrx-1 olrn-1 pde-4 pes-4 pitp-1
plc-1 plx-2 pry-1 ptl-1 ptp-1 ptp-3 R04E5.8 rei-2 rgs-6 rhgf-1 rig-3 rig-6 rpy-1 rskn-2 saeg-1 scd-1 sem-4 shn-1 siah-1 slo-1 sma-9 soc-2 spv-1 sup-37 syd-1
syg-1 syx-2 T01E8.1 T12A7.2 T13H5.1 T23F2.2 T28D6.4 tax-6 tmc-1 tmem-184 toca-1 toe-4 tom-1 tpa-1 tps-1 tub-2 unc-1 unc-10 unc-103 unc-13 unc-14 unc-18 unc-2 unc-36 unc-43
unc-44 unc-49 unc-51 unc-53 unc-64 unc-7 unc-70 unc-73 unc-79 unc-82 unc-83 unc-9 unk-1 vhp-1 W03G11.4 W05B5.1 wdr-62 Y43F8C.3 Y54G2A.26 Y64G10A.7 zag-1 ZC190.4 zfh-2 zfp-1 zoo-1
